GO term: tRNA (guanosine(9)-N1)-methyltransferase activity
Species: Saccharomyces cerevisiae S288C
Database: Gene Ontology annotations
Description: Catalysis of the reaction: guanosine9 in tRNA + S-adenosyl-L-methionine = H+ + N1-methylguanosine9 in tRNA + S-adenosyl-L-homocysteine.
Identifier: GO:0052905
Synonyms: tRNA (guanine(9)-N(1))-methyltransferase activity; tRNA (guanosine(9)-N(1))-methyltransferase activity; tRNA (guanosine(9)-N1-)-methyltransferase activity
Parent terms: is a tRNA (guanine) methyltransferase activity
Aspect: molecular function
Evidence codes: EXP inferred from experiment; IEA electronic annotation

Genes annotated directly (1):
- TRM10 (tRNA (guanine(9)-N(1))-methyltransferase): enables, EXP PMID:12702816; EXP PMID:23793893; IEA
